# negative regulation of neuron projection regeneration (GO:0070571)

Organism: Mus musculus
Source: miEAA, GO Annotations indirect mature

microRNAs (4):
mmu-miR-181a-5p, mmu-miR-182-3p, mmu-miR-30d-5p, mmu-miR-758-3p
